DNMT1
Homo sapiens, miEAA, TransmiR Transcription factors precursor

microRNAs (15):
- hsa-mir-142
- hsa-mir-148a
- hsa-mir-150
- hsa-mir-152
- hsa-mir-184
- hsa-mir-200a
- hsa-mir-200b
- hsa-mir-23b
- hsa-mir-27b
- hsa-mir-296
- hsa-mir-30a
- hsa-mir-429
- hsa-mir-4485
- hsa-mir-642a
- hsa-mir-6800
